Transcription factor: sox2 (SRY-box transcription factor 2)
Species: Danio rerio
Database: UniBind robust binding sites
Method: ChIP-seq peaks with a well-placed motif match, within 1000 bases of a transcription start site

Genes with a site, most supported first (1236):
jam2a ipo5 pard3ba actb1 pmm2 rnf175 spink4 pcm1 LOC137489986 fam114a1 klf3 tmem192 pax5 trim2a fhdc1 ENSDARG00000116236 ppa2 trmo spag5 chst10 zgc:172295 slc2a15b cldng znf654 hhip
gpm6ab asb5b irf2a tmem134 rgs12b zgc:66472 dnaja1 f8a trappc5 serhl dleu7 agpat3 msx1b hadh ENSDARG00000116732 mdh1aa jag1a snrpb2 rnaseh2a prdx2 si:ch211-217k17.8 cldnd1b abca1a aptx dla
tecrb dennd1c LOC108190731 pnx hmgcs1 mat2aa pptc7b si:ch1073-111a5.3 golph3b nrarpa kiaa1958 tjp2a si:dkey-184a18.5 cimip2b vsig8a si:dkeyp-66d7.4 npm1a efnb3a LOC137496629 bacc1 rnasekb LOC103911751 ints2 bbx dlg2
hspa8 5S_rRNA lhfpl6 wnt11 myl10 bcl7ba c2cd2 nsun5 ripk4 hmgb1a katnal1 ucp2 si:ch211-176g13.6 kcnj1b gramd1ba setd1ba linc.setd1ba dbnla grk3 h2az2b ved ift52 mybl2b hnrnpa1a cdk2
sarnp gata2a arid3a ctdspl3 U6 bmp7a cdc6 si:dkey-8o15.3 wipf2a ptbp1b zmynd8 phtf1 prickle2b fezf2 mapkapk2a srgap2 chia.3 trib3 sla2a myh7ba si:ch211-25d12.8 snai1a tp53inp2a hcfc1a dynlrb1
si:dkey-57n24.9 mirlet7a-1 scml2 ugt1b7 ugt1b6p mala.2 sipa1l2b pik3ca inka1a zbtb40 elk4 zgc:112255 si:ch211-222l21.1 ENSDARG00000117437 mrps16 ENSDARG00000117232 her15.2 clasp1b gnb4b nid1b ENSDARG00000102977 ENSDARG00000073891 mapk7 dkk1b adoa
cyp26a1 erbb2 p4ha1a atxn7l3b mki67 rac1a samd14 top2a adam9b foxh1 fkbp10b ppp1r3cb trrap tomm22 rsl1d1 LOC137490708 arhgef15b mfsd8 afap1 bambia psme4b fbxo11b calm2b cox7a2l si:dkey-20j3.4
hcar1-4 ppm1bb six3b bmpr1ab arhgap12b hoxb8b hoxb1b etv4 si:rp71-1c10.7 znf668 si:ch211-225b10.3 kcnk1a stxbp4 si:dkey-21c1.8 bicral cdc42ep4b glrx3 pald1a ddit4 dnajb12b zgc:92749 psmb1 tnfaip3 olig3 yipf3
si:dkey-196j8.2 si:dkey-33c12.4 grxcr1b nsd2 cdc25b noto zgc:110045 marchf8 slc25a16 sfxn3 gfra1a elovl6l usp54a shld2 pbld2 tspan15 cep68 msx3 erlin1 mcmbp sec23ip rin2a unc5b wnt8b cxcl12a
rtn1a nt5c1ba tmem39b oip5-as1 sptlc3 mycla ifi27.5 zgc:172136 hps1 si:ch211-106f21.1 si:dkeyp-2e4.6 LOC797620 ENSDARG00000117440 marcksl1a mtrf1l ventx vox ENSDARG00000098788 spock1 slc25a51b cenpu si:ch211-163f17.1 npm1b kazald2 hdx
abca1b eif4ebp3l hnrnph1 stox2b zgc:92242 dnajc4 plp1a dusp1 prpf19 phox2bb zgc:66433 si:dkey-74k8.3 ctbp1 maea ctbp1l tbc1d10c ssrp1a smyd5 cpeb4a dpf2l hnrnpa0a LOC107195253 ccdc69 neurog1 zgc:113364
insb si:ch73-315i10.1 sorbs2b her5 fibpa prss23 slc7a3b hs6st2 gpc4 mir20b mir19c mir18c mospd1 fhl1a sox3 si:ch211-143l19.2 slc25a43 gdpd2 zdhhc9 wnt8a ENSDARG00000105311 wnt8-2 lcp2b gabrp elovl6
si:dkey-286h17.4 csnk1a1 si:ch211-195b11.3 spdl1 pcdh18b zgc:153018 malat1 si:dkey-77f5.11 rsrc1 her13 slc7a1b nek8 rskra hip1 clptm1 igldcp si:ch211-213d14.3 phldb1b thap12b ppp1r14ab il15l dlc tlcd5a rnf26 hmbsb
si:dkey-182i3.9 sae1 ccdc92ba aifm4 ccdc9 lhx1a si:ch211-137a8.2 si:ch211-137a8.4 mrps23 si:ch211-209m20.6 inpp5ka si:dkey-30e9.6 agfg1a col4a3 kmt2bb pax3b tiam1b ctsc LOC100535121 phox2a lin28aa cyth2 ENSDARG00000103037 ctnnb1 si:ch211-195i24.3
arhgef2b bmper cobl si:ch73-54f23.4 LOC137488012 u2af2a mrpl13 mtbp ccdc12 si:ch211-257p13.2 mir190b si:dkey-87o1.3 sp8b hdac9b hibadhb tax1bp1b apoeb apoc1 si:dkeyp-84f3.9 znf576.2 fbxo32 ddx61 rad54b tex10 si:ch211-197h24.8
trim33l ctss2.2 scnm1 lysmd1 gstk2 slc45a4b mroh1 csnk2a1 ptp4a3b sphk2 rwdd1 pnrc2 rhbdl2 gnl2 ctps1b cited4b stk40 sh3bp5b ebag9 cmtm6 si:dkey-199f5.8 alkbh8 ppox nr2f5 tmem176l.3a
rad21a hmgn2 si:ch1073-381j11.2 gdf3 klhl10a si:zfos-364h11.1 enpp4 fam167aa tulp4b si:ch211-236p5.2 psma3 adpgk2 ahctf1 gch1 manea ppp1r3ca pank1a ptena xpo1b b3gnt2b otx1 calm1a nrde2 nipal3 e2f2
tmem30b kdm1a lpin1a cenpf efr3ba zgc:162964 asap2a stard9 mocs1 ralgapa2 foxa2 otx2b tagapa aspg kif26ab clns1a nnt2 zfhx3a vwf zgc:77752 si:ch211-260p9.8 uri1 rfx4 eif4g2b znf143b
psme3ip1 siah1 aars1 uacaa paqr5a agk ighmbp2 ripor1 plekha7a si:ch211-220f16.2 cox4i1 cd151l ENSDARG00000117439 plch1 hnrnpul1 bcl2l10 mapk6 si:ch211-235f12.2 spred3 si:dkey-244a7.1 pld3 klhl7 sp4 zgc:158445 btr22
thrap3b chd4a brd2a efna1a ciarta crabp2b si:ch211-288g17.3 si:ch211-232m10.6 si:ch211-171h4.3 tpm3 arhgef2a hsbp1l1 slc66a2 lrp12 srsf4 tpbg1b tbxta si:dkey-46c2.2 lin28ab stmn1a top2b snx10a tax1bp1a hibadha cycsa
si:ch211-155k24.9 zgc:64022 ppp1r11 vars2 atat1 linc.sox4a hdac1 eif3i txlna ppp1r10 abcf1 bag6l zbtb10 spire1a zgc:113424 zgc:91910 ilf2 si:ch211-250g4.3 fam133b tfpi2 si:ch211-191i18.4 si:ch211-191i18.2 pogza eef1a1l1 ENSDARG00000109996
trps1 si:dkey-33c14.3 ss18 thoc1 gjc2 gng5 zgc:153115 tbl1xr1b si:ch211-71m22.5 dvl3a ebna1bp2 dynlt5 U2 hccsa.1 si:dkey-10f21.4 cnn3b arhgap29b ptprfb ptgs2a mplkip ralab ENSDARG00000117728 septin2 slc12a7a cnn2
ptbp1a toe1 si:ch211-207d6.4 tcea1 yes1 abcf2a puf60a nrbp2a si:dkey-154p10.5 klf17 kif2c zgc:101744 pex19 elavl1a hnrnpca homeza keap1a odf3l2a ece2a gpsm2 aknad1 hes6 cdc34b sema4e exoc3
si:ch211-249o11.5 ghrhra shda admp pnhd rab8a atcayb si:ch211-155e24.3 hsd3b2 syncrip marcksa gnpat fsaf1 snw1 tns3.2 dsg2.1 plpp3 znf770 kcnk10a si:dkey-97l20.6 suco cdh2 si:dkeyp-72h1.1 syne2a rasl11b
LOC108180337 ENSDARG00000115492 LOC137488748 pfas mrpl19 cyp2p7 ppat paics gtf2h5 vrtn slc10a1 susd6 ENSDARG00000112254 kidins220b rnaseh1 sash1a si:ch211-279m15.1 si:ch211-51a19.5 mycn tprb pde4dip si:ch211-63o20.7 lft1 adgrf8 lbr
mixl1 bmp2b lin28b si:zfos-223e1.2 si:ch211-105d18.8 oaz1b si:ch73-299h12.1 bif1.1 hnrnpabb notch1a ark2ca stbd1 dcaf12 tpgs2 zgc:162344 specc1lb pou5f3 ulk1b smarcb1b p2rx4a lhx5 atp2a2b gsna si:ch211-203l7.3 ppp1r3b
gadd45gb.1 ndr1 myo5b polq ddias ENSDARG00000020811 tmem223 ovol1b rab34b si:ch211-42g2.1 otub1a si:dkey-270m17.3 rrm1 rhogb mat2b dbn1 nsd1b pgrmc1 ddx52 atg4a ankrd46a spry4 si:ch73-138e16.1 si:ch73-138e16.6 ENSDARG00000117185
si:dkey-15h8.17 si:dkey-15h8.16 si:dkey-4c15.16 si:zfos-943e10.1 zgc:171686 ippk shisa10.1 si:dkey-42i9.17 enc3 bzw1a malt2 vcam1b ier5 frem1b ENSDARG00000094747 polr2eb gpx4a cirbpb midn eef2a.1 mbd3b si:ch211-129c21.1 lhx9 glrx2 clcc1
ENSDARG00000107385 gde1 tmem186 add3a LOC137489057 arhgap19 armh3 pfn2b polr2h sox2ot SOX2OT_exon1 kcnh1b commd2 klc4 si:ch211-262h13.3 gmppb l1camb hmga1a nav1a LOC101884738 prkcbp1l ndnl2 fbxo44.3 fbxo6.3 naca
tfip11 slc60a1b bcl2l1 her12 rerea plekhn1 agrn mir200a dre-mir-429 epha2b si:dkey-31b16.15 idh3g acvr1ba c1galt1la zgc:153867 nmnat1-rbp7a lzic nmnat1 asxl1 myt1a hmgn3 lca5 racgap1 hoxc6a irx7
bcas1 znf217 sall4 ENSDARG00000117352 si:dkey-12m15.4 cyp2aa2 slc10a7 eif4e2rs1 dclk2b hecw1a rreb1a ppp1r3g zic4 arhgap21a eef1e1 tfap2a tgif1 eya1 pabpn1 mllt10 gramd1c shisa2b flt3 acot9.2 dap
pola1 linc.4149 klhl24b cops9 phc3b eif5a larp4b rnpc3 cnn3a neurod6a yme1l1a ctnna1 mcm4 naglu arf2b sbk1 decr2 xylb crygn2 szl cdkn1bb hbp1 aard ireb2 mdkb
ap3s2 map1lc3b ENSDARG00000029168 cyp2x6 isg20 si:dkeyp-19h3.8 si:dkeyp-19h3.9 abtb2b ldha hrasa znf800a efcab10 si:dkey-42p14.6 LOC560627 scamp5a cep152 foxb1a gabarapl2 tmem231 h2bc1 ENSDARG00000094154 ENSDARG00000111964 ENSDARG00000114195 si:dkey-261m9.6 si:dkey-261m9.7
ENSDARG00000112967 zgc:173585 si:dkey-261m9.9 si:dkey-261m9.12 ENSDARG00000113481 ENSDARG00000109755 si:dkey-261m9.19 hist1h2a5 si:dkey-261m9.5 cpne8 ENSDARG00000051736 si:ch211-113a14.15 ENSDARG00000110152 si:ch211-113a14.20 si:ch211-113a14.27 ENSDARG00000113707 trim35-7 prr36b si:ch1073-210e22.1 ENSDARG00000039935 mmd ccnf nfatc2ip arl5c stk17al
cnp si:ch73-141c7.1 coxfa4a fam117aa taok2a zgc:123295 ppp1r9ba eve1 mir196b hoxb1a LOC100536506 cbx6b si:dkey-68o6.5 slc25a17 LOC571582 hmox1a gdpd3a septin12 LOC137490050 si:dkey-105i19.5 kmt5c paqr4a elob zp3e rarab
mpp2a si:ch73-384n10.6 carm1 csnk1da slc16a6b gna13b nde1 map3k14a pdap1b bud31 smurf1 cyp3c2 grifin lfng micall2a elavl3 znf750 asf1ba hgs btr02 rasd2a arl16 pbx4 lpar2a kank2
ern1 si:dkey-188h10.3 cenpx tsen54 si:dkey-111k8.2 ENSDARG00000097098 ENSDARG00000113107 agbl5 cpsf6 yeats4 gpr22a dus4l cog5 cd9b ahcyl2b zgc:113263 mapk12b ttll12 pnpla3 tmem243b si:dkey-153k10.7 si:dkey-222f8.3 dyrk2 prickle1b tcp11l2
sco2 slc26a3.1 syt1a zbed4 celsr1a tprkb alg10 dre-mir-430c-1 dre-mir-430b-16 ENSDARG00000113472 dre-mir-430b-3 ENSDARG00000115532 dre-mir-430a-2 dre-mir-430b-8 ENSDARG00000110053 ENSDARG00000113369 dre-mir-430b-17 ENSDARG00000116026 ENSDARG00000117382 znf1042 LOC100331219 LOC137491106 ENSDARG00000096172 si:dkey-28i19.1 znf1129
si:ch211-223a21.5 pla2g4cl1 rplp0 msi1a agpat9l gal3st1a ypel1 h2az2a tbx1 srrm4 atosb shisa2a zc4h2 si:dkey-286f3.5 zc3h12b mir223 chmp1b sox19a si:ch211-137i24.14 dph7 paxx slc33a2 zfand5a cemip2 bco2l
dhfr imp4 ENSDARG00000061547 phldb1a si:ch211-158m24.13 fbp1b erlin2 wnt11f2 nova1 si:ch211-202a12.4 tbx16l U5 dmrt3a vcana si:ch211-202e12.3 lysmd3 arrdc3a pomt1 lhfpl2b tent2 mtx3 serinc5 scarb2a zmynd19 tia1
si:ch211-202f5.3 rnf224 alg9 si:ch73-158n7.2 lrwd1 hnrnpul1l selenow1 bkgd ENSDARG00000114187 gsnb ttf1.5 pappab mir219-2 nrarpb hip1rb rsrc2 her1 her7 usp39 si:ch211-283h6.4 ythdc1 rps19bp1 tgif2 si:dkey-172o7.1 fam171b
si:dkey-276j7.1 cxcr4a ENSDARG00000096929 fmnl2b etv5b mrps9 ackr3b faimb ccdc80l1 si:ch73-193c12.2 cd7al slc19a1 si:dkey-19e4.5 plxnb1b rae1 glulb ENSDARG00000100836 zgc:103559 si:dkeyp-101f3.2 tp63 evi5b actl6a ptmaa foxd3 si:dkey-148h10.6
pik3r3b gpbp1l1 rgs4 si:ch211-232f6.3 nipa2 cnga3a pfkfb4b sec61a1a fgd5b ENSDARG00000117615 rbm6 frmd4ba chl1b rbm19 epha2a pbrm1l padi2 slc25a55a mych sdc4 vangl2 si:ch211-165f21.5 ENSDARG00000099514 si:dkey-23a13.1 ENSDARG00000099123
si:dkey-23a13.15 ENSDARG00000102806 si:dkey-23a13.18 hist2h3ca1 si:ch1073-159d7.6 kcnj10a six7 U3 ACEA_U3 asb7 lins1 slc39a1 dbx1a nitr9 si:ch73-46n24.1 men1 rgs12a msantd1 si:ch211-212k18.5 cyb5d1 U1 ponzr5 rbm4.3 acin1b si:dkey-183c6.12
cirop LOC137490274 si:dkey-23i12.5 her8a sox19b plscr3b caprin1a scube2 vps13c tln2a sema4bb serf2b aldh1a2 sltm cars1 tph1b uacab si:dkey-148a17.3 slc12a4 lrp3 arhgap1 atg13 dgkza lsp1b tnnt3b
maf1b ube3c phkb tshz3b si:ch211-186j3.3 tcf12 znf280d ano1a si:ch211-96b20.2 lto1 ccnd1 jph3a slx1b sinhcafl btbd10b ENSDARG00000104501 ENSDARG00000075482 nudt12 fbxl17 snap29 LOC100536595 polb dock5 ssuh2rs1 lhfpl4b
pim1 dab2ipa kif2a tpk2 sin3b LOC137496408 LOC137496398 LOC137496399 gas5 LOC137496403 snord80.1 snord80.2 pde4d dimt1l pola2 slc44a5b rps8b mpnd notch2 acsbg2 magoh nkain5 tpd52l2a si:ch211-196c10.15 inavaa
ampd2b si:dkey-117p4.1 ddx20 inka2 fancc adora2aa ralgdsa odf2b vgll4l gadd45ga creb3l3l pqbp1 rbm39b rab11fip1a ENSDARG00000112892 si:ch211-170d8.2 gpx8 sb:cb288 piwil1 fzd10 mhc2dcb adam9a hes3 ybx1 si:dkeyp-100a1.6
hnrnpk rmi1 ubl4a adgrd2 nr6a1a ENSDARG00000006577 hoxd4a atf2 chn1 cdca7a tmem198aa u2af1 rgcc vgll3 pla1a arhgef7a crygm2d14 lypd6b si:dkey-57b6.5 acvr2aa si:dkey-100n23.3 si:dkey-100n23.4 chaf1b grtp1b clasp1a
lss ikzf2 nab1b pcbp3 si:ch211-198b21.6 si:dkey-190i10.1 frzb gjc4b si:dkey-79p17.4 mettl5 tbl1x
